Disease: Small cell carcinoma of the ovary
Species: Homo sapiens
Database: Orphanet rare diseases and associated genes
Description: Small cell carcinoma of the ovary is a rare, highly aggressive, poorly differentiated ovarian neoplasm, often associated with paraneoplastic hypercalcemia. It is usually diagnosed in childhood or young adulthood at an advanced stage and presents with abdominal or pelvic mass or, rarely, symptoms related to hypercalcemia. Occasional familial cases have been reported.
Identifier: ORPHA:370396
Parent terms: is a Inherited cancer-predisposing syndrome; is a Malignant non-epithelial tumor of ovary; is a Pediatric gynecological cancer

Associated genes (1):
- SMARCA4 (SWI/SNF related BAF chromatin remodeling complex subunit ATPase 4): disease-causing germline mutation(s), PMID:24658002 PMID:24658004 PMID:24658001
